Organism: Mus musculus (genes given as human orthologs)
Source: Harmonizome dataset MGI Mouse Phenotype Associations 2023
Set type: phenotype
Association: gene-phenotype associations from phenotyping studies of knockout mice
Measurement: association by various assays depending on phenotype

Genes (8):
CGAS, MAVS, IL34, DHX58, RIGI, SELENOK, STAT2, SARM1

Gene set: increased susceptibility to Flaviviridae infection induced morbidity/mortality
increased likelihood that an organism will display the expected moribund state caused by a Flaviviridae infection or from components of or toxins produced by a virus from this Family (Medical Subject Headings)
